cysteine biosynthesis IV (fungi)
Saccharomyces cerevisiae, YeastCyc, ConsensusPathDB

Genes (6):
- CYS4 (cystathionine beta-synthase CYS4)
- MET17 (bifunctional cysteine synthase/O-acetylhomoserine aminocarboxypropyltransferase MET17)
- MET2 (homoserine O-acetyltransferase)
- STR2 (cystathionine gamma-synthase)
- STR3 (cystathionine beta-lyase STR3)
- YML082W (putative cystathionine gamma-synthase)
